# phospholipase A2 activator activity

Organism: Bos taurus
Source: Gene Ontology annotations
Aspect: molecular function
Evidence codes: IEA electronic annotation

Binds to and increases the activity of the enzyme phospholipase A2.

Genes annotated directly (1):
- PLAA (phospholipase A2 activating protein): enables, IEA

Identifier: GO:0016005
Parent terms: is a phospholipase activator activity
